Organism: Danio rerio
Source: Gene Ontology annotations
Aspect: biological process
Evidence codes: IEA electronic annotation; ISS sequence or structural similarity

Genes annotated directly (6):
- si:ch211-243j20.2 (si:ch211-243j20.2): involved in, IEA
- uck1 (uridine-cytidine kinase 1): involved in, ISS; IEA
- uck2a (uridine-cytidine kinase 2a): involved in, ISS; IEA
- uck2b (uridine-cytidine kinase 2b): involved in, ISS; IEA
- uckl1a (uridine-cytidine kinase 1-like 1a): involved in, IEA
- uckl1b (uridine-cytidine kinase 1-like 1b): involved in, IEA

GO term: CTP salvage
Any process which produces cytidine 5'-triphosphate (CTP) from derivatives of it, without de novo synthesis.
Identifier: GO:0044211
Synonyms: CTP biosynthetic process via salvage pathway; cytidine 5'-triphosphate salvage
Parent terms: is a CTP biosynthetic process; is a pyrimidine ribonucleotide salvage
